# ASXL2

Organism: Homo sapiens
Source: miEAA, miRTarBase mature

microRNAs (48):
hsa-miR-4743-3p, hsa-miR-30c-1-3p, hsa-miR-6512-5p, hsa-miR-6090, hsa-miR-30c-2-3p, hsa-miR-16-5p, hsa-miR-6513-5p, hsa-miR-29b-3p, hsa-miR-544a, hsa-miR-597-3p, hsa-miR-29a-3p, hsa-miR-152-5p, hsa-miR-6780a-5p, hsa-miR-1-3p, hsa-miR-548av-3p, hsa-miR-3913-5p, hsa-miR-20a-3p, hsa-miR-5591-5p, hsa-miR-378a-5p, hsa-miR-29c-3p, hsa-miR-502-3p, hsa-miR-887-5p, hsa-miR-3689b-3p, hsa-miR-548g-3p, hsa-miR-450a-1-3p,
hsa-miR-767-5p, hsa-miR-221-3p, hsa-miR-1273h-5p, hsa-miR-920, hsa-miR-6788-5p, hsa-miR-4300, hsa-miR-6779-5p, hsa-miR-182-3p, hsa-miR-3122, hsa-miR-4652-3p, hsa-miR-26b-3p, hsa-miR-3689c, hsa-miR-3689a-3p, hsa-miR-6827-5p, hsa-miR-30b-3p, hsa-miR-6726-5p, hsa-miR-326, hsa-miR-511-5p, hsa-miR-3663-3p, hsa-miR-15a-5p, hsa-miR-5002-5p, hsa-miR-4495, hsa-miR-6830-3p
